GO term: WICH complex
Species: Gallus gallus
Database: Gene Ontology annotations
Description: An ISWI complex that contains an ATPase subunit of the ISWI family (specifically SNF2H in mammals, which contain two ISWI homologs) and WSTF (Williams Syndrome Transcription Factor). WICH plays roles in regulation of RNAP I and III transcription and in DNA replication and repair.
Identifier: GO:0090535
Parent terms: is a ISWI-type complex
Aspect: cellular component
Evidence codes: IBA biological aspect of ancestor; IEA electronic annotation

Genes annotated directly (2):
- BAZ1B (bromodomain adjacent to zinc finger domain 1B): part of, IEA; IBA
- SMARCA5 (SWI/SNF related, matrix associated, actin dependent regulator of chromatin, subfamily a, member 5): part of, IEA
